# Luo-Schoch-Yamamoto syndrome

Organism: Mus musculus
Source: Alliance of Genome Resources disease annotations
Evidence codes: IEA electronic annotation

A autosomal dominant intellectual developmental disorder characterized by global developmental delay and impaired intellectual development apparent from infancy that has material basis in heterozygous mutation in the RNF2 gene on chromosome 1q25.

Associated genes (2):
- Ring1 (ring finger protein 1): implicated via orthology, IEA based on Sce (Dme)
- Rnf2 (ring finger protein 2): implicated via orthology, IEA based on RNF2 (Hsa), Sce (Dme)

Identifier: DOID:0070416
Synonyms: LUSYAM; RNF2-ASSOCIATED NEURODEVELOPMENTAL CONDITION
Parent terms: is a autosomal dominant intellectual developmental disorder
